Organism: Homo sapiens
Source: Enrichr library lncHUB lncRNA Co-Expression
Set type: genes whose expression correlates most with the named gene across public RNA-seq samples
Resource: https://amp.pharm.mssm.edu/lnchub/

Genes (100):
EPC2 WDR7 GIGYF2 ARMCX4 ERCC6L2 FAM13B CHD6 TP53BP1 GPRASP1 TMEM184C UBR1 MOSMO ATG2B TSNAX-DISC1 LMBRD2 LTN1 TTC3 ZNF510 ATRX PRMT9 BBS7 MMGT1 KBTBD7 CUL4B SKIC3
SCAMP1 GPRASP3 STAG2 ATP7A TMX4 RGPD8 PJA2 CFAP97 COG6 CHM KIDINS220 PTPRN2 OCRL SLC30A9 ARMCX5 UBR3 HNRNPH2 TOGARAM1 GPRASP2 G3BP2 ALG11 BBX THAP6 DNAJC24 SPIN3
RLIM TAF1 MECP2 ZXDA YIPF6 PLEKHM3 ARMCX1 MBTPS2 TAF1L GNPDA2 GARNL3 TTC8 RPS6KA6 MAP9 TRIM23 APOOL PKD2L2 NEK1 SEC22C POLR2M NEXMIF ARFGEF3 UMAD1 TRAPPC11 MAML3
STAM2 RANBP2 MBLAC2 NBEA UPRT CLCN3 ZNF704 ZSCAN12 UTP14C HDX DNAJB14 KLHL28 VPS41 COG5 SERINC4 EIF2AK4 CHIC1 TNPO1 FKTN CCDC121 LNPK NECAP1 RNF20 BLOC1S6 RGPD4

Gene list: ARMCX5-GPRASP2
